Organism: Homo sapiens
Source: ChEA3 tissue library, retina
Content: genes co-expressed with the factor in samples of this tissue

Co-expressed genes (300):
BBIP1, PEX1, TTLL7, ICA1L, ZNF660, CLASP2, ZBTB37, PPM1L, RFX3, CCDC191, ELF2, RP11-213G2.3, ACVR2A, TOP2B, DOP1A, AGO4, ZNF197, N4BP2L2, FZD3, SSBP2, SENP7, RSF1, RSBN1, ZNF518A, PCM1,
MATR3, GTF2IRD2B, CCDC66, DCAF17, CREB1, KIF27, CASD1, TUT4, ZMYM6, SECISBP2, UBN2, SCRN3, ZDHHC21, CNOT6L, FBXO3, ANGEL2, KMT2E, SCYL3, AK9, QTMAN, PPFIA2, USP37, DZIP3, TRDMT1, P2RY1,
PCMTD1, ZNF292, FAM184A, GPM6A, CLHC1, ATAD2B, KANSL1L, POU2F1, BHLHE22, PDIK1L, CSRNP3, CFAP91, HFM1, ZNF354C, RNPC3, THSD7A, PGAP1, KIF3A, SP4, GLCCI1, TMEM161B, ALG10B, MRPS31P5, PAN3, GRIA4,
PTAR1, ZNF250, CEP97, TRIM52, ANKRD46, NBEA, LATS1, ARMC8, RSBN1L, ZDHHC17, NRCAM, CEP162, REPS1, ZFP2, ZNF713, ZNF789, PIKFYVE, N4BP2, MEIS1, KHDRBS2, CSPP1, DPY19L2, OGA, EPM2AIP1, TTC21B,
LCA5, HACE1, PCF11, LZTFL1, ZNF25, RIPOR2, ZMYM5, CRB1, ADGRB3, AASDH, RUFY3, SULT1C4, TRIM33, ZNF385D, ATM, AKT3, RUFY2, KAT6B, USP47, GPALPP1, ST18, PLAG1, ZBTB11, ZNF502, MICU3,
TRMT9B, ANKRD26, ZNF608, PLEKHA1, C2CD5, ANKS1B, FUT9, ZNF10, PHIP, CXXC4, ZFP62, OSGEPL1, CRBN, ZNF654, PTPN4, SRGAP3, FGF14, MEGF10, ZBTB44, RNF144A, ZBTB10, KIF1B, GTF2I, ARID4A, CBR4,
MFSD8, EPC2, SHPRH, ZNF678, C1QTNF3-AMACR, KMT5B, VPS36, AMY2B, SUGT1, TET2, TRAPPC11, B3GALT1, SLC4A8, C9orf72, KIDINS220, ZNF454, ZKSCAN7, UBXN7, MPPED2, PBX1, PLCL1, FAM161A, MAGI3, RP11-33B1.1, EPHA3,
FRRS1L, THAP9, RP11-1277A3.2, NR2C2, SNX13, STXBP5L, SEC22A, ZFP37, CCDC39, ATF7IP, ARID4B, TRMT10B, NAA16, ZEB1, IFT81, CEP290, STRBP, PURG, FGD4, CREBZF, AKAP7, MAPK8, PAPOLG, DCAF16, ERC2,
ID4, MARCHF1, ANGPTL1, SBF2, YAF2, ADGRL2, KDM7A, WDFY3, ZNF214, ZMYM2, SCAF11, ZNF662, BKGD, CERKL, CLASP1, NKTR, ZFAND4, ZBTB43, RALYL, B3GALT2, OLFM3, PPM1A, KLHL7, CHD7, MAP4K3,
FNTA, TXNDC16, CENPC, SPATA6, ZNF596, MPDZ, NHLRC3, RNF180, MON2, GRIA1, LRIG2, MAP1B, PREX2, CCDC180, SETD2, JAKMIP2, CNTRL, STOX2, EPM2A, SENP6, ZNF510, ASH1L, HECTD2, ZNF605, DCLK1,
HDAC9, SANBR, ZNF655, AUH, LRRC34, TSLIG2, LGR4, FRYL, CILK1, FGF9, RCOR3, DPY19L2P2, MTHFD2L, ARMC2, EPB41, EML1, RRN3P1, VPS54, ARHGEF26, CLVS1, MAP3K13, NHLRC2, ZFP14, KIAA1958, NSD3,
SRSF12, WDR17, MARK1, PTPRG, CCNT2, LHX9, CEP135, RPS27P25, KDM3B, ZKSCAN1, FSD1L, MED13L, NRXN1, USP6NL, SAMTOR, CFAP70, RGPD6, UBR3, BRD10, PPM1K, RP3-403A15.5, ZNF84, JMY, ZNF514, RGS22

Transcription factor: CARF (calcium responsive transcription factor)
